Organism: Homo sapiens
Source: Rat Genome Database disease ontology annotations
Evidence codes: IAGP association of genotype and phenotype

Genes annotated directly (1):
- BCL11A (BCL11 transcription factor A): IAGP from ClinVar; IAGP from OMIM; IAGP from ClinVar PMID:22542183; 5 more

Disease: INTELLECTUAL DEVELOPMENTAL DISORDER WITH PERSISTENCE OF FETAL HEMOGLOBIN
This is a disease characterized by delayed psychomotor development, intellectual disability, variable dysmorphic features, including microcephaly, downslanting palpebral fissures, strabismus, and external ear abnormalities, and asymptomatic persistence of fetal hemoglobin.
Identifier: DOID:9006994
Synonyms: BCL11A-related condition; BCL11A-RELATED INTELLECTUAL DISABILITY; Dias-Logan syndrome; INTELLECTUAL DEVELOPMENTAL DISORDER WITH HEREDITARY PERSISTENCE OF FETAL HEMOGLOBIN
Parent terms: is a delta beta-thalassemia; is a intellectual disability; is a Psychomotor Disorders
